Gene list: CYP11B2
Species: Homo sapiens
Database: Harmonizome dataset Pathway Commons Protein-Protein Interactions
Description: cytochrome P450, family 11, subfamily B, polypeptide 2. This gene encodes a member of the cytochrome P450 superfamily of enzymes. The cytochrome P450 proteins are monooxygenases which catalyze many reactions involved in drug metabolism and synthesis of cholesterol, steroids and other lipids. This protein localizes to the mitochondrial inner membrane. The enzyme has steroid 18-hydroxylase activity to synthesize aldosterone and 18-oxocortisol as well as steroid 11 beta-hydroxylase activity. Mutations in this gene cause corticosterone methyl oxidase deficiency. [provided by RefSeq, Jul 2008] (NCBI Entrez Gene Database, 1585)
Link: http://www.ncbi.nlm.nih.gov/gene/1585
Set type: interacting protein
Association: protein-protein associations from low-throughput or high-throughput protein-protein interaction data
Measurement: association by data aggregation

Genes (3):
CYP11B1, FDX1, CYP11A1
